Organism: Homo sapiens
Source: Harmonizome dataset Pathway Commons Protein-Protein Interactions
Set type: interacting protein
Association: protein-protein associations from low-throughput or high-throughput protein-protein interaction data
Measurement: association by data aggregation

Genes (31):
- ANKRD26 (ankyrin repeat domain 26)
- BMI1 (BMI1 proto-oncogene, polycomb ring finger)
- CBX2 (chromobox 2)
- CBX4 (chromobox 4)
- CBX6 (chromobox 6)
- CCDC158 (coiled-coil domain containing 158)
- CENPE (centromere protein E)
- CSNK2A1 (casein kinase 2 alpha 1)
- CSNK2A2 (casein kinase 2 alpha 2)
- CSNK2B (casein kinase 2 beta)
- DCAF6 (DDB1 and CUL4 associated factor 6)
- DIS3L2 (DIS3 like 3'-5' exoribonuclease 2)
- GTF2I (general transcription factor IIi)
- H2AC4 (H2A clustered histone 4)
- H2BC7 (H2B clustered histone 7)
- H4C6 (H4 clustered histone 6)
- KDM3A (lysine demethylase 3A)
- MYCBP2 (MYC binding protein 2)
- NFIC (nuclear factor I C)
- NPM1 (nucleophosmin 1)
- PARP1 (poly(ADP-ribose) polymerase 1)
- PARP12 (poly(ADP-ribose) polymerase family member 12)
- PHC2 (polyhomeotic homolog 2)
- PSME3 (proteasome activator subunit 3)
- RNF2 (ring finger protein 2)
- RNF213 (ring finger protein 213)
- SCAND1 (SCAN domain containing 1)
- TCEANC (transcription elongation factor A N-terminal and central domain containing)
- TRANK1 (tetratricopeptide repeat and ankyrin repeat containing 1)
- UBC (ubiquitin C)
- ZSCAN32 (zinc finger and SCAN domain containing 32)

Gene list: ZKSCAN7
zinc finger with KRAB and SCAN domains 7.  (NCBI Entrez Gene Database, 55888)
Link: http://www.ncbi.nlm.nih.gov/gene/55888
